Gene set: URAVL(WBbt:0004935)
Species: Caenorhabditis elegans
Database: WormEnrichr library Anatomic Associations WormBase 2018
Set type: genes associated with an anatomical structure

Genes (15):
- ace-3 (Carboxylic ester hydrolase)
- ace-4 (Carboxylic ester hydrolase)
- cho-1 (High-affinity choline transporter 1)
- daf-9 (3-ketosteroid oxygenase;Cytochrome P450)
- dop-6 (G-protein coupled receptors family 1 profile domain-containing protein)
- flp-21 (GLGPRPLRF-amide)
- flp-22 (SPSAKWMRF-amide 3)
- frpr-18 (FMRFamide peptide receptor frpr-18)
- glr-5 (GLutamate Receptor family (AMPA))
- lim-7 (LIM/homeobox protein lim-7)
- nlg-1 (Carboxylesterase type B domain-containing protein;Neuroligin-1)
- sox-2 (HMG box domain-containing protein;Transcription factor sox-2)
- unc-17 (Vesicular acetylcholine transporter unc-17)
- unc-7 (Innexin;Innexin unc-7)
- unc-9 (Innexin;Innexin unc-9)
